# RPS6KB2

Organism: Homo sapiens
Source: Harmonizome dataset PhosphoSitePlus Substrates of Kinases
Set type: kinase
Association: substrate-kinase associations from low-throughput or high-throughput phosphoproteomics data
Measurement: association by data aggregation

ribosomal protein S6 kinase, 70kDa, polypeptide 2. This gene encodes a member of the RSK (ribosomal S6 kinase) family of serine/threonine kinases. This kinase contains a kinase catalytic domain and phosphorylates the S6 ribosomal protein and eukaryotic translation initiation factor 4B (eIF4B). Phosphorylation of S6 leads to an increase in protein synthesis and cell proliferation. [provided by RefSeq, Jan 2015] (NCBI Entrez Gene Database, 6199)

Genes (6):
- EEF2K (eukaryotic elongation factor 2 kinase)
- GSK3B (glycogen synthase kinase 3 beta)
- HSPB1 (heat shock protein family B (small) member 1)
- KRT18 (keratin 18)
- RICTOR (RPTOR independent companion of MTOR complex 2)
- RPS6 (ribosomal protein S6)

Link: http://www.ncbi.nlm.nih.gov/gene/6199
